Guide to Pharmacology Chemical Ligands of Receptors
Organism: Homo sapiens
Source: Harmonizome
Chemical ligand-receptor interactions curated by experts

## L-775 606
Genes: HTR1B

## PP-(13-36) (human)
Genes: NPY4R

## L-366 682
Genes: OXTR

## isradipine
Genes: CACNA1C, CACNA1D, CACNA1F

## cangrelor
Genes: GPR17, P2RY12, P2RY13

## compound 24 [PMID:20346665]
Genes: GRM1

## vinpocetine
Genes: PDE1A, PDE1C

## bufexamac
Genes: HDAC10, HDAC6

## motesanib
A pyridinecarboxamide that has formula C22H23N5O. (Chemical Entities of Biological Interest Ontology, CHEBI_51098)
Genes: FLT1, FLT4, KDR

## NPC-567
A ten-membered oligopeptide comprising D-arginyl, L-arginyl, L-prolyl, (4R)-4-hydroxy-L-prolyl, glycyl, L-phenylalanyl, L-seryl, D-phenylalanyl, L-phenylalanyl and L-arginine residues joined in sequence. (Chemical Entities of Biological Interest Ontology, CHEBI_73294)
Genes: BDKRB2

## Lei-Dab7
Genes: KCNN1, KCNN2, KCNN3

## DOTA-BASS
Genes: SSTR2

## BIM 23058
Genes: SSTR3

## aspirin
Genes: ASIC3, PTGS1, PTGS2

## UTP
A pyrimidine ribonucleoside 5'-triphosphate having uracil as the nucleobase. (Chemical Entities of Biological Interest Ontology, CHEBI_15713)
Genes: P2RY11, P2RY2, P2RY4, P2RY6

## FMOC-L-Leucine
Genes: PPARG

## morin
A pentahydroxyflavone that is 7-hydroxyflavonol bearing three additional hydroxy substituents at positions 2' 4' and 5. (Chemical Entities of Biological Interest Ontology, CHEBI_75092)
Genes: ADORA1, ADORA2A

## anti-BrP-LPA
Genes: LPAR1

## muromonab-CD3
Genes: CD3E

## 3570-0208 [PMID:19807662]
Genes: FPR1

## GIP-(7-30)
Genes: GIPR

## BIM 23313
Genes: SSTR5

## compound 2 [PMID:19230660]
Genes: MRGPRX2

## SCH 58261
Genes: ADORA1, ADORA2A, ADORA2B, ADORA3

## E4031
A sulfonamide that has formula C21H27N3O3S. (Chemical Entities of Biological Interest Ontology, CHEBI_34732)
Genes: KCNH1, KCNH2, KCNH6, KCNH7

## tecadenoson
Genes: ADORA2A

## alprenolol
Genes: ADRB2

## MRS1132
Genes: ADORA1, ADORA2A

## homo-AMPA
Genes: GRM6

## L-368 899
Genes: OXTR

